microRNA set: NKAPP1
Species: Homo sapiens
Database: miEAA, NPInter mature

microRNAs (27):
hsa-miR-106a-3p hsa-miR-106b-3p hsa-miR-1197 hsa-miR-125a-3p hsa-miR-125b-5p hsa-miR-129-5p hsa-miR-143-3p hsa-miR-151a-3p hsa-miR-181b-3p hsa-miR-20b-3p hsa-miR-217-5p hsa-miR-326 hsa-miR-330-3p hsa-miR-374a-3p hsa-miR-374b-3p hsa-miR-376a-3p hsa-miR-376b-3p hsa-miR-4262 hsa-miR-4319 hsa-miR-4770 hsa-miR-493-5p hsa-miR-519d-3p hsa-miR-526b-3p hsa-miR-6088 hsa-miR-6884-5p
hsa-miR-9-5p hsa-miR-93-3p
